Organism: Mus musculus
Source: Alliance of Genome Resources disease annotations
Evidence codes: IEA electronic annotation

Associated genes (1):
- Exosc3 (exosome component 3): implicated via orthology, IEA based on EXOSC3 (Hsa), RRP40 (Sce), Rrp40 (Dme), exosc3 (Dre)

Disease: pontocerebellar hypoplasia type 1B
A severe pontocerebellar hypoplasia that is characterized by hypotonia, progressive microcephaly and developmental delay, has material basis in autosomal recessive inheritance of mutation in the EXOSC3 gene.
Identifier: DOID:0060266
Synonyms: EXOSC3-RELATED CONDITION; PCH1B
Parent terms: is a autosomal recessive disease; is a pontocerebellar hypoplasia type 1
